Hypoplasia of the thymus (HP:0000778)
Homo sapiens, Enrichr library Human Phenotype Ontology

Set type: genes associated with a phenotype
Resource: http://www.human-phenotype-ontology.org/

Genes (9):
- ABCD3 (ATP binding cassette subfamily D member 3)
- ATM (ATM serine/threonine kinase)
- DCLRE1C (DNA cross-link repair 1C)
- G6PC3 (glucose-6-phosphatase catalytic subunit 3)
- IL2RG (interleukin 2 receptor subunit gamma)
- PEX5 (peroxisomal biogenesis factor 5)
- RAG1 (recombination activating 1)
- RAG2 (recombination activating 2)
- TTC7A (tetratricopeptide repeat domain 7A)
